# exocrine gland

Organism: Homo sapiens
Source: Harmonizome dataset TISSUES Curated Tissue Protein Expression Evidence Scores
Set type: tissue
Association: protein-tissue associations by integrating evidence from manual literature curation
Measurement: association by literature curation

An externally secreting gland, such as a salivary gland or sweat gland that releases its secretions directly or through a duct. (BRENDA Tissue and Enzyme Source Ontology, BTO_0000765)

Genes (138):
- SLC7A6 (solute carrier family 7 member 6)
- ZMYND8 (zinc finger MYND-type containing 8)
- HOXA10 (homeobox A10)
- GET3 (guided entry of tail-anchored proteins factor 3, ATPase)
- HPX (hemopexin)
- CLUH (CLUH binding protein of NUMT mRNA)
- LPO (lactoperoxidase)
- VGLL4 (vestigial like family member 4)
- SIX2 (SIX homeobox 2)
- MUC7 (mucin 7, secreted)
- AFM (afamin)
- TF (transferrin)
- APOL2 (apolipoprotein L2)
- CST8 (cystatin 8)
- JCHAIN (joining chain of multimeric IgA and IgM)
- LRG1 (leucine rich alpha-2-glycoprotein 1)
- KDM3A (lysine demethylase 3A)
- PRB4 (proline rich protein BstNI subfamily 4)
- PRH1 (proline rich protein HaeIII subfamily 1)
- RPRD2 (regulation of nuclear pre-mRNA domain containing 2)
- PM20D2 (peptidase M20 domain containing 2)
- FAM3D (FAM3 metabolism regulating signaling molecule D)
- BPIFB2 (BPI fold containing family B member 2)
- SLPI (secretory leukocyte peptidase inhibitor)
- RTP2 (receptor transporter protein 2)
- SPRR3 (small proline rich protein 3)
- EHMT2 (euchromatic histone lysine methyltransferase 2)
- DGCR8 (DGCR8 microprocessor complex subunit)
- CD46 (CD46 molecule)
- HP (haptoglobin)
- C6orf58 (chromosome 6 open reading frame 58)
- FIGN (fidgetin, microtubule severing factor)
- ZNF274 (zinc finger protein 274)
- PRB2 (proline rich protein BstNI subfamily 2)
- ZNF766 (zinc finger protein 766)
- PIGR (polymeric immunoglobulin receptor)
- SLC25A28 (solute carrier family 25 member 28)
- WDR5 (WD repeat domain 5)
- AMY1C (amylase alpha 1C)
- C1QTNF3 (C1q and TNF related 3)
- ZBTB7B (zinc finger and BTB domain containing 7B)
- MTUS1 (microtubule associated scaffold protein 1)
- ANO9 (anoctamin 9)
- AMY1B (amylase alpha 1B)
- AHSG (alpha 2-HS glycoprotein)
- LCN2 (lipocalin 2)
- MEIS3 (Meis homeobox 3)
- CST4 (cystatin S)
- CEP120 (centrosomal protein 120)
- GOLM1 (golgi membrane protein 1)
- BPIFA2 (BPI fold containing family A member 2)
- HTN1 (histatin 1)
- TRIM7 (tripartite motif containing 7)
- DSG3 (desmoglein 3)
- SHPRH (SNF2 histone linker PHD RING helicase)
- CLCA4 (chloride channel accessory 4)
- DSG1 (desmoglein 1)
- C4B (complement C4B (Chido/Rodgers blood group))
- LACRT (lacritin)
- RPL22 (ribosomal protein L22)
- RNF150 (ring finger protein 150)
- PIP (prolactin induced protein)
- SLC12A8 (solute carrier family 12 member 8)
- CST1 (cystatin SN)
- SMR3B (submaxillary gland androgen regulated protein 3B)
- LGALS3BP (galectin 3 binding protein)
- EMC1 (ER membrane protein complex subunit 1)
- POU6F1 (POU class 6 homeobox 1)
- IGHA2 (immunoglobulin heavy constant alpha 2 (A2m marker))
- FCGBP (Fc gamma binding protein)
- PHKG1 (phosphorylase kinase catalytic subunit gamma 1)
- FAM114A1 (family with sequence similarity 114 member A1)
- GDPGP1 (GDP-D-glucose phosphorylase 1)
- AMACR (alpha-methylacyl-CoA racemase)
- DNER (delta/notch like EGF repeat containing)
- GALNT3 (polypeptide N-acetylgalactosaminyltransferase 3)
- EXOSC6 (exosome component 6)
- CEACAM8 (CEA cell adhesion molecule 8)
- GALNT1 (polypeptide N-acetylgalactosaminyltransferase 1)
- MUC5B (mucin 5B, oligomeric mucus/gel-forming)
- TRAK1 (trafficking kinesin protein 1)
- OVOL1 (ovo like transcriptional repressor 1)
- KLK1 (kallikrein 1)
- CEACAM5 (CEA cell adhesion molecule 5)
- CEACAM6 (CEA cell adhesion molecule 6)
- GSDMD (gasdermin D)
- TIMP1 (TIMP metallopeptidase inhibitor 1)
- OPRPN (opiorphin prepropeptide)
- PIWIL4 (piwi like RNA-mediated gene silencing 4)
- EDA (ectodysplasin A)
- SIPA1L2 (signal induced proliferation associated 1 like 2)
- CST2 (cystatin SA)
- AZGP1 (alpha-2-glycoprotein 1, zinc-binding)
- HTN3 (histatin 3)
- RILPL2 (Rab interacting lysosomal protein like 2)
- ST3GAL1 (ST3 beta-galactoside alpha-2,3-sialyltransferase 1)
- PRB1 (proline rich protein BstNI subfamily 1)
- MPO (myeloperoxidase)
- APOH (apolipoprotein H)
- KIF2A (kinesin family member 2A)
- DMBT1 (deleted in malignant brain tumors 1)
- PRKACB (protein kinase cAMP-activated catalytic subunit beta)
- MIGA1 (mitoguardin 1)
- ALDH3B2 (aldehyde dehydrogenase 3 family member B2)
- MIA2 (MIA SH3 domain ER export factor 2)
- DNAJC7 (DnaJ heat shock protein family (Hsp40) member C7)
- DSC2 (desmocollin 2)
- NPHP3 (nephrocystin 3)
- CLU (clusterin)
- C4A (complement C4A (Chido/Rodgers blood group))
- GPC1 (glypican 1)
- MYO6 (myosin VI)
- THBS1 (thrombospondin 1)
- MPP2 (MAGUK p55 scaffold protein 2)
- SPR (sepiapterin reductase)
- ALDH1A3 (aldehyde dehydrogenase 1 family member A3)
- WFDC2 (WAP four-disulfide core domain 2)
- PDS5A (PDS5 cohesin associated factor A)
- PRR27 (proline rich 27)
- TSPAN9 (tetraspanin 9)
- TCN1 (transcobalamin 1)
- FBXW7 (F-box and WD repeat domain containing 7)
- PRB3 (proline rich protein BstNI subfamily 3)
- THOC2 (THO complex subunit 2)
- RPS17 (ribosomal protein S17)
- KIF16B (kinesin family member 16B)
- AMY1A (amylase alpha 1A)
- TEP1 (telomerase associated protein 1)
- HSPB7 (heat shock protein family B (small) member 7)
- H6PD (hexose-6-phosphate dehydrogenase/glucose 1-dehydrogenase)
- PCNX4 (pecanex 4)
- CST5 (cystatin D)
- BTG1 (BTG anti-proliferation factor 1)
- CST3 (cystatin C)
- PRH2 (proline rich protein HaeIII subfamily 2)
- AFMID (arylformamidase)
- ORM1 (orosomucoid 1)
- BPIFB1 (BPI fold containing family B member 1)
